Organism: Homo sapiens
Source: Enrichr library ARCHS4 TFs Coexp
Set type: genes whose expression correlates most with the named gene across public RNA-seq samples
Resource: http://amp.pharm.mssm.edu/archs4

Genes (299):
KLHL2, IL13RA1, SEC24D, REEP3, PHC3, ADAM17, CCPG1, ZNF146, SEL1L, GCM1, NUBPL, RP11-726G23.12, GCLC, GCH1, GRIN3B, EXOC8, ITPRIPL2, CAMK2D, CD59, DNAJC3, RFX6, CAPZA2, RIN2, MYO10, DOCK5,
AP3B1, H2BC16P, RELL1, CMTM6, LPCAT2, HEXB, VPS13A, DIP2B, BLOC1S3, AC067940.1, KIF3B, TRIP11, PARP4, IRF2BP2, AHCTF1, DST, ARHGAP29, GDAP2, FNDC3A, GNB4, LACTB, HS3ST3B1, COPB1, ADGRL4, EGR4,
LRPPRC, ATL3, SLC4A1, EDEM3, PTCD1, OSTM1, RP11-278L15.6, CCNJP2, PEMT, IL6ST, DTX3L, ARHGEF28, STARD13, LINS1, VPS13C, SCYL3, LTN1, BMP2K, ENAH, SRGAP2C, ANKRD19P, SRMP2, HIF1A, BLTP3A, RP11-641C17.4,
XRN1, COPA, MIER1, ELK4, SAR1A, FAP, TOM1L1, LONP2, SPCS3, GSTM3P1, LARP4B, RAB3GAP1, ARFGEF2, TLR4, SPG11, TOR1AIP2, BCL10, CPD, IQGAP1, LRRC41, IBA57, PICALM, MSI1, EDEM1, CH17-8C20.5,
EXT2, ARL1, TWF1, RP5-1073F15.1, XRRA1, ZC3H11A, TTL, SAR1B, HEATR5A, ZNF202, WASHC4, ADAM9, ZBTB14, CALU, AHR, CAST, UBR2, CHIC2, TOR1AIP1, CHUK, RNF150, RAPH1, RAB3GAP2, GOLGA4, GNS,
ITGAV, SMPDL3A, HECTD1, NFE2L2, IBTK, WDR26, GAPDHP72, PAPSS2, ELAPOR1, KLLN, ZNG1E, WDFY3, HEXA, ATG4A, IDE, BTBD18, MAP3K2, OXSR1, PARP9, FCHO2, PHACTR2, ZFX, KLF4P1, IL15, PAX3,
RP11-2H8.4, SYAP1, BROX, ATP11B, RP11-354K4.1, CSF2RA, SPRTN, ARHGEF10, KMO, PTEN, ZNF33B, TMEM62, GSTA3, RNF169, RLIMP1, LNPEP, CTD-2062F14.2, FNDC3B, CD46, ELOCP31, CANX, CSGALNACT1, RP5-928E24.4, ANXA5, TMEM176B,
UBA6, BIRC6, SLC30A7, ITCH, ERAP1, SRPRB, RP11-335E14.1, PIGK, GABRR2, SETX, SLK, STRN3, CT83, ABHD5, NRP1, SSR3, GNG12, INTS6, MOB1A, OR2T33, CDC42BPA, ZBTB38, NAMPTP1, EDA2R, ANXA2,
ELL2, RP11-115M14.1, NABP1, NIBAN1, CPNE3, REV3L, DYNLT3, CYLD, SOCS6, QPCT, S100A11, BBX, B4GALT1, DENND4C, SSR1, DEDD2, RB1, RP11-420K10.1, ERBIN, SLC7A2, AMER3, PIWIL4, PPP1R14C, RHOT1P3, RNF128,
ROCK1, SELENOS, TMED4, CADM1, RAP2C, FEM1A, CREB3L2, ADAM10, DICER1, RP4-669P10.19, ATP13A3, ARID5B, PAX6, PATJ, HPS5, SCG5, TMED5, FAS, FAM114A1, MIA2, CD109, MYOF, INO80D, POU2AF2, LAMP2,
ASAP1, DR1, SLC25A48, MGA, ATP7A, FKBP9, LMAN1, ANXA7, ELP1, SEC24A, TMEM59, EPRS1, RP11-628J14.1, SLC7A14, SP100, CSNK1A1, CFAP251, TFPI, RAB21, BIVM-ERCC5, ZFP91, KCNH6, PHAF1, UHMK1, SEC22B,
PRXL2C, GBA1, SEC31A, ETV7, KRT18P52, LDLRAD2, ZDHHC13, SLC17A5, SETD2, PVR, RAB11FIP1, DNAJC13, EOGT, IFNAR1, ERCC6, FNIP1, LIN7C, RP3-455H14.1, RICTOR, BMX, AFF4, VN1R7P, MS4A4A, ZNF451

Gene set: ATF6 human tf ARCHS4 coexpression
